basiconic sensillum of antennal segment 3
Drosophila melanogaster, FlyBase phenotype annotations (phenotypic class, or the anatomical structure affected)

Sensillum of antennal segment 3 that has its pores arranged in characteristic arrays (Gonzales et al., 2021). These can be divided into large, thin and small subtypes (Shanbhag et al., 1999; Gonzales et al., 2021).

Identifier: FBbt:00004174
Synonyms: sensillum basiconicum of antennal segment 3
Parent terms: is a antennal segment 3 sense organ; is a basiconic sensillum; is a adult antennal sensillum
Child terms with annotated genes: large basiconic sensillum of antennal segment 3 (2); small basiconic sensillum of antennal segment 3 (2)

Genes whose perturbation gives this phenotype (9):
- Kap3 (Kinesin associated protein 3): Kap3<V6> PMID:21233284
- Klp64D (Kinesin-like protein at 64D): Klp64D<k1> PMID:21233284; Klp64D<k5> PMID:21233284
- Klp68D (Kinesin-like protein at 68D): Klp68D<KG03849> PMID:21233284
- lz (lozenge): lz<ts1> (heat sensitive) PMID:8719770; lz<ts1> (heat sensitive) PMID:9808789; lz<114> (heat sensitive) PMID:8719770; 36 more
- N (Notch): N<l1N-ts1> PMID:9043085
- Osi23 (Osiris 23): Osi23<8> (adult stage) PMID:38652268
- rst (roughest): rst<6> PMID:10552299
- shi (shibire): shi<2> PMID:9043085
- slo (slowpoke): slo<f05915>

Further genes annotated to more specific terms (3):
rn, pdm3, ham
